Gene set: vps35
Organism: Homo sapiens
Source: Harmonizome dataset GeneRIF Biological Term Annotations
Set type: biological term
Association: gene-biological term associations from literature-supported statements describing functions of genes
Measurement: association by literature curation
vacuolar protein sorting 35 homolog (S. cerevisiae). This gene belongs to a group of vacuolar protein sorting (VPS) genes. The encoded protein is a component of a large multimeric complex, termed the retromer complex, involved in retrograde transport of proteins from endosomes to the trans-Golgi network. The close structural similarity between the yeast and human proteins that make up this complex suggests a similarity in function. Expression studies in yeast and mammalian cells indicate that this protein interacts directly with VPS35, which serves as the core of the retromer complex. [provided by RefSeq, Jul 2008] (NCBI Entrez Gene Database, 55737)

Genes (6):
WASHC1, EIF4G1, VPS29, VPS35, VPS13A, WASHC2C
